microRNA set: auditory receptor cell development (GO:0060117)
Species: Rattus norvegicus
Database: miEAA, GO Annotations indirect mature

microRNAs (2):
rno-miR-214-3p, rno-miR-139-5p
